negative regulation of neuron differentiation
Homo sapiens, Harmonizome dataset GO Biological Process Annotations 2025

Any process that stops, prevents, or reduces the frequency, rate or extent of neuron differentiation. (Gene Ontology, GO_0045665)

Link: http://amigo.geneontology.org/amigo/term/GO:0045665
Set type: biological process
Association: gene-biological process associations from curated gene annotations
Measurement: association by literature curation

Genes (24):
- ASCL1 (achaete-scute family bHLH transcription factor 1)
- B2M (beta-2-microglobulin)
- BMP7 (bone morphogenetic protein 7)
- CALR (calreticulin)
- CNTN4 (contactin 4)
- DISP3 (dispatched RND transporter family member 3)
- DLL1 (delta like canonical Notch ligand 1)
- DLX1 (distal-less homeobox 1)
- DLX2 (distal-less homeobox 2)
- DTX1 (deltex E3 ubiquitin ligase 1)
- EIF2AK4 (eukaryotic translation initiation factor 2 alpha kinase 4)
- GSK3B (glycogen synthase kinase 3 beta)
- HES5 (hes family bHLH transcription factor 5)
- HEY1 (hes related family bHLH transcription factor with YRPW motif 1)
- LOC102724023 (glutamine amidotransferase class 1 domain containing 3B)
- MBD4 (methyl-CpG binding domain 4, DNA glycosylase)
- POU4F2 (POU class 4 homeobox 2)
- REST (RE1 silencing transcription factor)
- RMP64 (ribonuclease MRP subunit p64)
- SIX3 (SIX homeobox 3)
- SOX2 (SRY-box transcription factor 2)
- SOX3 (SRY-box transcription factor 3)
- SOX9 (SRY-box transcription factor 9)
- TUNAR (transmembrane neural differentiation associated intracellular calcium regulator)
